# co-SMAD binding

Organism: Rattus norvegicus
Source: Gene Ontology annotations
Aspect: molecular function
Evidence codes: IEA electronic annotation; IPI physical interaction; ISO sequence orthology

Binding to a common mediator SMAD signaling protein.

Genes annotated directly (1):
- Tgif1 (TGFB-induced factor homeobox 1): enables, IPI with Smad4 PMID:15153551

Genes annotated directly: enables, IEA; ISO (5):
Smad3, Usp9x, Foxh1, Smad6, Gata4

Genes annotated directly: enables, ISO (5):
- Pax6 (paired box 6)
- Trim33 (tripartite motif-containing 33)
- Smad2 (SMAD family member 2)
- Cited1 (Cbp/p300 interacting transactivator with ED-rich tail 1)
- Smad1 (SMAD family member 1)

Identifier: GO:0070410
Synonyms: common mediator SMAD binding; common partner SMAD binding; common-mediator SMAD binding; common-partner SMAD binding
Parent terms: is a SMAD binding
